Disease: hereditary elliptocytosis
Species: Xenopus laevis
Database: Alliance of Genome Resources disease annotations
Description: A hematopoietic system disease characterized by oval or elliptical red blood cells, slight or absent hemolysis with little or no anemia; splenomegaly is often present.
Identifier: DOID:2373
Synonyms: congenital elliptocytosis; hereditary elliptocytoses; hereditary ovalocytosis; ovalocytosis
Parent terms: is a congenital hemolytic anemia
Child terms with annotated genes: midface hypoplasia, hearing impairment, elliptocytosis, and nephrocalcinosis (2)
Evidence codes: IEA electronic annotation

Associated genes (5):
- slc4a1.S (solute carrier family 4 member 1 (Diego blood group)S homeolog): marker via orthology, IEA based on SLC4A1 (Hsa)
- sptb.L (spectrin beta, erythrocytic L homeolog): implicated via orthology, IEA based on SPTB (Hsa)
- epb41.S (erythrocyte membrane protein band 4.1 S homeolog): marker via orthology, IEA based on EPB41 (Hsa)
- epb41.L (erythrocyte membrane protein band 4.1 L homeolog): marker via orthology, IEA based on EPB41 (Hsa)
- slc4a1.L (solute carrier family 4 member 1 (Diego blood group) L homeolog): marker via orthology, IEA based on SLC4A1 (Hsa)

Further genes annotated to more specific terms (2):
ammecr1.L ammecr1.S
